DMAC2 (Homo sapiens): relations recorded in curated interaction databases

DMAC2 interacts with CCNF (BioGRID) [PMID 36114006]; CLEC16A (BioGRID) [PMID 36538041]; CYSRT1 (IntAct) [PMID 32296183]; DDX39A (BioGRID) [PMID 32393512]; EGLN3 (BioGRID) [PMID 26972000]; ESR2 (BioGRID) [PMID 29509190]; HNRNPL (BioGRID) [PMID 28611215]; KIF14 (BioGRID) [PMID 31586073]; MGARP (BioGRID) [PMID 33961781]; MOV10 (BioGRID) [PMID 22658674]; NXF1 (BioGRID) [PMID 22658674]; SLC15A3 (IntAct/BioGRID) [PMID 30833792]; TRIM28 (BioGRID) [PMID 29955894]; ZRANB1 (BioGRID) [PMID 35944360].